GO term: protein kinase C inhibitor activity
Species: Sus scrofa
Database: Gene Ontology annotations
Description: Binds to and stops, prevents or reduces the activity of protein kinase C, an enzyme which phosphorylates a protein.
Identifier: GO:0008426
Synonyms: diacylglycerol-activated phospholipid-dependent PKC inhibitor activity; diacylglycerol-activated phospholipid-dependent protein kinase C inhibitor activity; PKC inhibitor activity
Parent terms: is a protein serine/threonine kinase inhibitor activity
Aspect: molecular function
Evidence codes: IEA electronic annotation

Genes annotated directly (1):
- HSPB1 (heat shock protein family B (small) member 1): enables, IEA
